Organism: Mus musculus
Source: miEAA, GO Annotations indirect mature

microRNAs (11):
- mmu-miR-203-3p
- mmu-miR-758-3p
- mmu-miR-706
- mmu-miR-338-5p
- mmu-let-7e-5p
- mmu-let-7b-5p
- mmu-miR-212-5p
- mmu-miR-3108-5p
- mmu-miR-9-5p
- mmu-miR-181a-5p
- mmu-miR-337-3p

microRNA set: cell-matrix adhesion involved in ameboidal cell migration (GO:0003366)
